microRNA set: Pigq
Species: Mus musculus
Database: miEAA, miRTarBase mature

microRNAs (2):
mmu-miR-149-5p, mmu-miR-541-5p
